Organism: Homo sapiens
Source: MSigDB 2026.2.Hs, BioCarta pathways

Members (22):
- MRE11 (MRE11 double strand break repair nuclease)
- RAD51 (RAD51 recombinase)
- BRCA2 (BRCA2 DNA repair associated)
- FANCD2 (FA complementation group D2)
- NBN (nibrin)
- RAD17 (RAD17 checkpoint clamp loader component)
- RAD1 (RAD1 checkpoint DNA exonuclease)
- CHEK1 (checkpoint kinase 1)
- HUS1 (HUS1 checkpoint clamp component)
- RAD50 (RAD50 double strand break repair protein)
- BRCA1 (BRCA1 DNA repair associated)
- FANCE (FA complementation group E)
- TREX1 (three prime repair exonuclease 1)
- FANCF (FA complementation group F)
- RAD9A (RAD9 checkpoint clamp component A)
- ATM (ATM serine/threonine kinase)
- CHEK2 (checkpoint kinase 2)
- FANCC (FA complementation group C)
- ATR (ATR checkpoint kinase)
- FANCG (FA complementation group G)
- TP53 (tumor protein p53)
- FANCA (FA complementation group A)

Gene list: BIOCARTA_ATRBRCA_PATHWAY
Role of BRCA1, BRCA2 and ATR in Cancer Susceptibility. BRCA1 and BRCA2 were identified genetically as breast cancer susceptibility genes when a single copy of the gene is mutated and are involved in the cellular response to DNA damage, including blocking cell cycle progression and inducing DNA repair to preserve the integrity of the genome during cell division. BRCA1 and BRCA2 induce double-stranded repair of breaks using homologous recombination, in part through activation of RAD51. BRCA1 acts as a ubiquitin ligase targeting the protein FancD2 that activates checkpoint control, integrating the ATM response to ionizing radiation and the FA response to cross-linking agents like mitomycin C. Mutation of one of the several components of the FA complex involved in maintaining integrity of the genome leads to the condition Fanconi anemia. One member of the FA complex was recently identified as BRCA2, which leads to Fanconi anemia when both copies of the gene are mutated. Another related factor involved in the response of cells to DNA damage is the kinase ATM. ATM is mutated in patients with AT, a condition with many similar traits to Fanconi anemia. Like ATM, ATR serves as a checkpoint kinase that halts cell cycle progression and induces DNA repair when DNA is damaged. Loss of ATR results in a loss of checkpoint control in response to DNA damage, leading to cell death, and deletion of the ATR gene in mice is embryonic lethal. ATRIP is a protein that interacts with ATR and is a substrate for its kinase activity. ATRIP is required for ATR function, and removal of ATRIP also leads to a loss of checkpoint control of the cell cycle. ATR and ATM kinase targets include repair enzymes like Rad51, and the checkpoint kinases Chk1 and Chk2, as well as BRCA1 and BRCA2. The close relationship of the genes involved in breast cancer and Fanconi anemia has helped illuminate this signaling system, and may help lead to improved understanding and treatment of these conditions.
